integrin
Homo sapiens, Harmonizome dataset Phosphosite Textmining Biological Term Annotations

Set type: biological term
Association: protein-biological term associations by occurrence of biological term in abstracts of publications describing phosphosite on protein
Measurement: association by text-mining

Genes (185):
PRKCH, LYN, PRKCZ, FYB1, VAV1, EGFR, CDK1, ITGA4, ITGB2, DAB1, FOXO4, ENG, NAGK, RGS18, ADK, CSF3R, CRK, RASGRP2, ACP1, SYK, MAP2K1, NUMB, SH3GL1, PIK3R1, PPP1R12A,
ICAM3, ARAP3, PTPRA, PRKCD, RPS6KB2, BMX, SRC, MAPK8IP3, IKBKB, LCP2, PLD2, SMAD3, SPHK1, FSCN1, SSH1, ITGAM, AKT1, TLN1, LASP1, CD247, SPRY4, CAV2, ACVR1B, IGF1R, ITGB7,
RRAS, PLAU, P2RX6, GIT2, CREB1, CRKL, FGB, YES1, PXN, MET, KDR, ITGB4, L1CAM, FYN, CTNNB1, PTPRE, PTK2, GRK2, FOXO3, KCNMA1, MAPT, TSC2, DNM2, MAPK8, ZAP70,
ITGA6, VASP, CEACAM1, INSR, CAMK2A, ERBB2, NF2, LY6G6F, SDC4, ACTN1, JAK2, CASP8, MST1R, ITGA3, MYH9, MYL12B, P2RX7, DAB2, NREP, PTRH2, SWAP70, MPIG6B, RPS6KB1, PLCG1, GP1BA,
GSK3A, SHC3, MAPK7, ACAP1, ITGB1BP1, TBC1D4, TGFBR2, PRKD1, LPXN, LCP1, FLT4, CTTN, GSK3B, CDCP1, CSPG4, EPHB1, TJP1, ITGB1, CAV1, SMAD2, SSH2, PEA15, PLA2G4A, PIP5K1C, CBL,
ASAP3, TNIP1, ETS2, LAT, FOXO1, SGK1, ATP2B4, FPR2, WNK2, DOK1, NEDD9, CFL1, RAPGEF2, ITGB3, ITGAL, ILK, BCAR1, MAPK1, PRKCA, STAT5A, ELK1, HCLS1, BAD, STAT1, TP53,
ITGB5, PAK1, SH2D3A, PLCG2, PPP2CA, WASL, PRKAA1, PTPN11, RAP1GAP2, MMP14, MAPK3, LIMK1, MERTK, CRYAB, VIM, RACK1, MAPK14, STAT3, RAF1, BTK, PTPN1, EIF4EBP1, RABEP1, CHUK, CACNA1C,
RELA, STK24, VCL, DSTN, MTOR, PTK2B, GRIA1, PRKCE, SHC1, GRB7
